# B.paa

Organism: Caenorhabditis elegans
Source: Alliance of Genome Resources curated wild-type expression

Cell of male proctodeum, post-embryonic pedigree B.paa.

Genes expressed here (2):
- egl-17 (uncharacterized protein): (Nematoda Life Stage, in situ reporter) PMID:10373307
- lin-29 (C2H2-type domain-containing protein;Zinc finger transcription factor lin-29): (Nematoda Life Stage, immunohistochemistry) PMID:9986728

Identifier: WBbt:0004812
Parent terms: is a proctodeal cell
